AMP salvage
Homo sapiens, Gene Ontology annotations

The chemical reactions and pathways resulting in the formation of adenosine monophosphate (AMP) from derivatives of it (either adenine, ADP or adenosine 3',5'-bisphosphate) without de novo synthesis.

Identifier: GO:0044209
Synonyms: adenosine monophosphate salvage; AMP biosynthetic process via salvage pathway
Parent terms: is a AMP biosynthetic process; is a purine ribonucleotide salvage
Aspect: biological process
Evidence codes: IBA biological aspect of ancestor; IEA electronic annotation

Genes annotated directly (1):
- APRT (adenine phosphoribosyltransferase): involved in, IBA; IEA

Genes annotated directly: involved in, IEA (5):
- ADA (adenosine deaminase)
- ADK (adenosine kinase)
- ADSL (adenylosuccinate lyase)
- ADSS1 (adenylosuccinate synthase 1)
- HPRT1 (hypoxanthine phosphoribosyltransferase 1)
